# troponin complex

Organism: Macaca mulatta
Source: Gene Ontology annotations
Aspect: cellular component
Evidence codes: IBA biological aspect of ancestor; IEA electronic annotation

A complex of accessory proteins (typically troponin T, troponin I and troponin C) found associated with actin in muscle thin filaments; involved in calcium regulation of muscle contraction.

Genes annotated directly (5):
- PVALEF (parvalbumin like EF-hand containing): part of, IBA
- TNNC1 (troponin C1, slow skeletal and cardiac type): part of, IEA
- TNNC2 (troponin C2, fast skeletal type): part of, IBA
- TNNI3 (troponin I3, cardiac type): part of, IEA
- TNNT1 (troponin T1, slow skeletal type): part of, IEA; IBA

Genes annotated directly: part of, IBA; IEA (4):
TNNI1, TNNT2, TNNI2, TNNT3

Identifier: GO:0005861
Parent terms: is a protein-containing complex; part of striated muscle thin filament
Child terms with annotated genes: cardiac Troponin complex (2)
